Gene list: mpo
Organism: Homo sapiens
Source: Harmonizome dataset GeneRIF Biological Term Annotations
Set type: biological term
Association: gene-biological term associations from literature-supported statements describing functions of genes
Measurement: association by literature curation
myeloperoxidase. Myeloperoxidase (MPO) is a heme protein synthesized during myeloid differentiation that constitutes the major component of neutrophil azurophilic granules. Produced as a single chain precursor, myeloperoxidase is subsequently cleaved into a light and heavy chain. The mature myeloperoxidase is a tetramer composed of 2 light chains and 2 heavy chains. This enzyme produces hypohalous acids central to the microbicidal activity of neutrophils. [provided by RefSeq, Nov 2014] (NCBI Entrez Gene Database, 4353)

Genes (37):
- ADIPOQ (adiponectin, C1Q and collagen domain containing)
- APOA1 (apolipoprotein A1)
- CAT (catalase)
- CEBPA (CCAAT enhancer binding protein alpha)
- CP (ceruloplasmin)
- CYP1A1 (cytochrome P450 family 1 subfamily A member 1)
- CYP1B1 (cytochrome P450 family 1 subfamily B member 1)
- EPHX1 (epoxide hydrolase 1)
- EPX (eosinophil peroxidase)
- ERCC2 (ERCC excision repair 2, TFIIH core complex helicase subunit)
- ERP29 (endoplasmic reticulum protein 29)
- FABP3 (fatty acid binding protein 3)
- GSTP1 (glutathione S-transferase pi 1)
- HP (haptoglobin)
- IL17A (interleukin 17A)
- IL6 (interleukin 6)
- ITGB2 (integrin subunit beta 2)
- LPO (lactoperoxidase)
- MMP9 (matrix metallopeptidase 9)
- MPO (myeloperoxidase)
- MTHFR (methylenetetrahydrofolate reductase)
- NOS2 (nitric oxide synthase 2)
- NOS3 (nitric oxide synthase 3)
- NQO1 (NAD(P)H quinone dehydrogenase 1)
- PLA2G7 (phospholipase A2 group VII)
- PLAU (plasminogen activator, urokinase)
- PON1 (paraoxonase 1)
- PRDX6 (peroxiredoxin 6)
- PRTN3 (proteinase 3)
- PXDN (peroxidasin)
- SOD1 (superoxide dismutase 1)
- SOD2 (superoxide dismutase 2)
- UGT1A6 (UDP glucuronosyltransferase family 1 member A6)
- VDR (vitamin D receptor)
- XDH (xanthine dehydrogenase)
- XPA (XPA, DNA damage recognition and repair factor)
- ZNF296 (zinc finger protein 296)
